# T-cell lymphoblastic lymphoma

Organism: Homo sapiens
Source: miEAA, MNDR precursor

microRNAs (5):
hsa-mir-374b, hsa-mir-19a, hsa-mir-19b-2, hsa-mir-17, hsa-mir-19b-1
